# Fatty acid elongation

Organism: Drosophila melanogaster
Source: FlyEnrichr library KEGG 2019
Set type: genes taking part in a curated pathway

Genes (15):
Baldspot, CG16935, CG17821, CG18609, Echs1, Elo68alpha, Elo68beta, Hacd1, Hacd2, Mtpalpha, Ppt1, Ppt2, Sc2, spidey, yip2
